# immune system disease

Organism: Homo sapiens
Source: DISEASES (Jensen lab), knowledge channel; confidence from 1 to 5

A disease of anatomical entity that is located in the immune system.

Genes annotated directly (4):
- ACTG1 (actin gamma 1): confidence 2, AmyCo
- ACTB (actin beta): confidence 2, AmyCo
- SAA2 (serum amyloid A2): confidence 3, AmyCo | confidence 4, AmyCo
- SAA1 (serum amyloid A1): confidence 3, AmyCo | confidence 4, AmyCo | confidence 5, MedlinePlus

Genes annotated directly: confidence 5, MedlinePlus (154):
ABCB1, AIRE, ANKRD55, ATP2C1, BANK1, BRAF, BTK, BTNL2, C2, C3, CARD11, CARD14, CARD9, CASP10, CCBE1, CCL2, CCN6, CCR5, CD19, CD247, CD40, CD40LG, CD46, CD81, CFB,
CFH, CFHR5, CFI, CLEC16A, CRP, CXCR4, CYP27B1, DCLRE1C, DNASE1, DNASE1L3, ERAP1, ERAP2, ERBB3, FAS, FASLG, FAT4, FLG, FLT4, FOXN1, FOXP3, HLA-A, HLA-B, HLA-C, HLA-DMB, HLA-DPB1,
HLA-DQA1, HLA-DQA2, HLA-DQB1, HLA-DQB2, HLA-DRA, HLA-DRB1, HLA-DRB5, HLA-G, HNF1A, HSPA1B, ICOS, IFNG, IKBKG, IKZF1, IKZF4, IL10RA, IL10RB, IL12B, IL13, IL16, IL17A, IL1A, IL1B, IL1R1, IL1R2,
IL1RN, IL2, IL21, IL23R, IL27, IL2RA, IL2RB, IL4, IL6, IL6R, INS, ITPKC, ITPR3, KLRK1, KRAS, LACC1, LIG4, LRBA, LTA, MAGT1, MAP2K1, MAP3K1, MEFV, MICA, MIF,
MS4A1, MTHFR, MYD88, NFKB1, NFKB2, NFKBIA, NLRP1, NLRP3, NOS3, NOTCH4, NRAS, OAS1, OTULIN, PDCD1, PGM3, PIK3CD, PIK3R1, PLCG2, PNP, PRDX5, PRKCD, PTGER4, PTPN2, PTPN22, RAET1L,
RIPK1, RUNX1, SCGB3A2, SLC11A1, SLC26A4, STAT3, STING1, STX17, SUMO4, TAP1, TAP2, TAPBP, TG, THBD, TLR1, TNF, TNFAIP3, TNFRSF13B, TNFRSF13C, TNFRSF1A, TRAF1, TRAF3IP2, TSBP1, TSHR, TYK2,
UBE2L3, ULBP3, ZFP36L1, ZNF341

Genes annotated directly: confidence 3, AmyCo (4):
KRT1 KRT14 KRT5 TTR

Genes annotated directly: confidence 4, UniProtKB-KW (15):
- CD3D (CD3 delta subunit of T-cell receptor complex)
- UNC13D (unc-13 homolog D)
- JAK3 (Janus kinase 3)
- AK2 (adenylate kinase 2)
- BCL11B (BCL11 transcription factor B)
- PRKDC (protein kinase, DNA-activated, catalytic subunit)
- XRCC5 (X-ray repair cross complementing 5)
- CYBC1 (cytochrome b-245 chaperone 1)
- IKBKB (inhibitor of nuclear factor kappa B kinase subunit beta)
- PTPRC (protein tyrosine phosphatase receptor type C)
- TLR7 (toll like receptor 7)
- MBP (myelin basic protein)
- STX11 (syntaxin 11)
- XRCC6 (X-ray repair cross complementing 6)
- PRF1 (perforin 1)

Genes annotated directly: confidence 4, AmyCo (5):
- APOE (apolipoprotein E)
- HSPG2 (heparan sulfate proteoglycan 2)
- FN1 (fibronectin 1)
- LAMA1 (laminin subunit alpha 1)
- APCS (amyloid P component, serum)

Genes annotated directly: confidence 5, MedlinePlus | confidence 4, UniProtKB-KW (28):
- ADA (adenosine deaminase)
- C4A (complement C4A (Chido/Rodgers blood group))
- C4B (complement C4B (Chido/Rodgers blood group))
- CIITA (class II major histocompatibility complex transactivator)
- CR2 (complement C3d receptor 2)
- CTLA4 (cytotoxic T-lymphocyte associated protein 4)
- CYBA (cytochrome b-245 alpha chain)
- CYBB (cytochrome b-245 beta chain)
- FCGR2B (Fc gamma receptor IIb)
- IL2RG (interleukin 2 receptor subunit gamma)
- IL7R (interleukin 7 receptor)
- IRF5 (interferon regulatory factor 5)
- ITGAM (integrin subunit alpha M)
- LTK (leukocyte receptor tyrosine kinase)
- NCF1 (neutrophil cytosolic factor 1)
- NCF2 (neutrophil cytosolic factor 2)
- NCF4 (neutrophil cytosolic factor 4)
- RAG1 (recombination activating 1)
- RAG2 (recombination activating 2)
- RASGRP1 (RAS guanyl releasing protein 1)
- RFX5 (regulatory factor X5)
- RFXANK (regulatory factor X associated ankyrin containing protein)
- RFXAP (regulatory factor X associated protein)
- STAT4 (signal transducer and activator of transcription 4)
- TLR5 (toll like receptor 5)
- TNFSF4 (TNF superfamily member 4)
- TREX1 (three prime repair exonuclease 1)
- ZAP70 (zeta chain of T cell receptor associated protein kinase 70)

Further genes annotated to more specific terms (99):
- DENND1B (DENN domain containing 1B)
- RAB27A (RAB27A, member RAS oncogene family)
- NODAL (nodal growth differentiation factor)
- ADAMTS13 (ADAM metallopeptidase with thrombospondin type 1 motif 13)
- IRF4 (interferon regulatory factor 4)
- MYO5A (myosin VA)
- LBR (lamin B receptor)
- B2M (beta-2-microglobulin)
- LEFTY2 (left-right determination factor 2)
- NPC2 (NPC intracellular cholesterol transporter 2)
- LYST (lysosomal trafficking regulator)
- CFC1 (cryptic, EGF-CFC family member 1)
- NAT10 (N-acetyltransferase 10)
- FGFR3 (fibroblast growth factor receptor 3)
- MMP21 (matrix metallopeptidase 21)
- PKD1L1 (polycystin 1 like 1, transient receptor potential channel interacting)
- CDHR3 (cadherin related family member 3)
- HTR2A (5-hydroxytryptamine receptor 2A)
- TSC1 (TSC complex subunit 1)
- CIROZ (ciliated left-right organizer protein containing ZP-N domains)
- RNASEH2C (ribonuclease H2 subunit C)
- DNAH5 (dynein axonemal heavy chain 5)
- NPC1 (NPC intracellular cholesterol transporter 1)
- MAF (MAF bZIP transcription factor)
- PTGDR (prostaglandin D2 receptor)
- ABCB7 (ATP binding cassette subfamily B member 7)
- SMARCAL1 (SNF2 related chromatin remodeling annealing helicase 1)
- NOD2 (nucleotide binding oligomerization domain containing 2)
- ORMDL3 (ORMDL sphingolipid biosynthesis regulator 3)
- ALDH1A2 (aldehyde dehydrogenase 1 family member A2)
- MCF2L (MCF.2 cell line derived transforming sequence like)
- ASTN2 (astrotactin 2)
- RMRP (RNA component of mitochondrial RNA processing endoribonuclease)
- IFIH1 (interferon induced with helicase C domain 1)
- SMAD2 (SMAD family member 2)
- GDF1 (growth differentiation factor 1)
- MVK (mevalonate kinase)
- ADGRE2 (adhesion G protein-coupled receptor E2)
- ADRB2 (adrenoceptor beta 2)
- GALNT11 (polypeptide N-acetylgalactosaminyltransferase 11)
- CHI3L1 (chitinase 3 like 1)
- ZIC3 (Zic family zinc finger 3)
- U7
- SMPD1 (sphingomyelin phosphodiesterase 1)
- CFAP53 (cilia and flagella associated protein 53)
- ATM (ATM serine/threonine kinase)
- DAND5 (DAN domain BMP antagonist family member 5)
- PLA2G7 (phospholipase A2 group VII)
- NPSR1 (neuropeptide S receptor 1)
- AAMP (angio associated migratory cell protein)
- SESN1 (sestrin 1)
- MNS1 (meiosis specific nuclear structural 1)
- DNAI1 (dynein axonemal intermediate chain 1)
- POLG (DNA polymerase gamma, catalytic subunit)
- PWWP3A (PWWP domain containing 3A, DNA repair factor)
- WAS (WASP actin nucleation promoting factor)
- TBX21 (T-box transcription factor 21)
- SLC29A3 (solute carrier family 29 member 3)
- DNAH11 (dynein axonemal heavy chain 11)
- FOXH1 (forkhead box H1)
- PSMB8 (proteasome 20S subunit beta 8)
- SHROOM3 (shroom family member 3)
- WFS1 (wolframin ER transmembrane glycoprotein)
- GDF5 (growth differentiation factor 5)
- TBX1 (T-box transcription factor 1)
- FOXC2 (forkhead box C2)
- IRAK3 (interleukin 1 receptor associated kinase 3)
- CFAP52 (cilia and flagella associated protein 52)
- ADAM33 (ADAM metallopeptidase domain 33)
- DOT1L (DOT1 like histone lysine methyltransferase)
- TRNT1 (tRNA nucleotidyl transferase 1)
- UBA1 (ubiquitin like modifier activating enzyme 1)
- COL11A1 (collagen type XI alpha 1 chain)
- FCRL4 (Fc receptor like 4)
- RNASEH2A (ribonuclease H2 subunit A)
- TPMT (thiopurine S-methyltransferase)
- RNASEH2B (ribonuclease H2 subunit B)
- MUC7 (mucin 7, secreted)
- LSM11 (LSM11, U7 small nuclear RNA associated)
- CISD2 (CDGSH iron sulfur domain 2)
- MLPH (melanophilin)
- DPP10 (dipeptidyl peptidase like 10)
- CITED2 (Cbp/p300 interacting transactivator with ED-rich tail 2)
- SP110 (SP110 nuclear body protein)
- ADAR (adenosine deaminase RNA specific)
- BLK (BLK proto-oncogene, Src family tyrosine kinase)
- SAMHD1 (SAM and HD domain containing deoxynucleoside triphosphate triphosphohydrolase 1)
- CIROP (ciliated left-right organizer metallopeptidase)
- TAAR1 (trace amine associated receptor 1)
- SLC6A4 (solute carrier family 6 member 4)
- NCOA3 (nuclear receptor coactivator 3)
- CCND1 (cyclin D1)
- ACVR2B (activin A receptor type 2B)
- CRELD1 (CRELD disulfide isomerase 1)
- CFAP45 (cilia and flagella associated protein 45)
- COMT (catechol-O-methyltransferase)
- NKX2-5 (NK2 homeobox 5)
- GATA4 (GATA binding protein 4)
- TSC2 (TSC complex subunit 2)

Identifier: DOID:2914
Synonyms: diseases of immune system; Immune Disease; Immune Diseases; Immune Disorder; Immune Disorders; Immune System Diseases
Parent terms: is a disease of anatomical entity; is a Immune & Inflammatory Diseases
Child terms with annotated genes: hypersensitivity reaction disease (12); immune system cancer (19); hemolytic disease of the fetus (1); allergic disease (18); autoimmune disease (168); primary immunodeficiency disease (221); lymphatic system disease (94); Thrombocytopenic Purpura (1); Immunoproliferative Disorders (49)
